HP_ABNORMAL_CD4_CD8_RATIO
Homo sapiens, MSigDB 2026.2.Hs, Human Phenotype Ontology

Abnormal CD4:CD8 ratio. Any abnormality in the relative amount of CD4+ and CD8+ T lymphocytes. [PMID:29095912]

Exact source: HP:0031394

Members (31):
WDR1 WAS CTLA4 RFXANK MAGT1 DMRT2 ZAP70 RAG2 DCLRE1C MAN2B2 TNFRSF1B UNC119 PGM3 CTPS1 RASGRP1 CD28 ITPR3 POMP CD40LG DEF6 IL2RB RFX5 RNU6ATAC RFXAP CASP8
IL2RA AP3B1 RAG1 CIITA GATA2 IKZF2
